USF1 C2C12 mm9
Mus musculus, Enrichr library ENCODE TF ChIP-seq 2015

Set type: target genes near binding peaks of a transcription factor in ChIP experiments
Resource: http://genome.ucsc.edu/ENCODE/downloads.html

Genes (1999):
Pyroxd1, Dynlt5, Fdps, Cfap119, Tcte2, Uba6, Mafg, H2ac12, Cndp2, Rchy1, Ticam1, Ttll11, Ypel2, Tpp1, Gm3086, 2310043L19Rik, Cul3, Pcdhgb8, Nsmce2, B3galt6, Slc61a1, Phf5a, Nek2, Cetn3, Zmynd8,
Klf6, Topors, Bhlhe40, D030056L22Rik, Rplp2, 1700123M08Rik, Firre, Prkar1a, Rnft2, Zfp292, Timm10, 9030404E10Rik, Lonrf1, Hoxc6, Tbc1d20, Pip5k1a, R3hcc1, Ttc39b, Tpp2, Dyrk1b, Abracl, Med11, Ms4a10, Usp2, Atm,
Slc25a33, Parp6, Mcm7, Mydgf, Selenok, Trmt10a, Surf1, Pyurf, Akr7a5, Cxcl9, Smndc1, C330013E15Rik, Med17, Cln5, Selenoh, Atp6v1h, Npat, Ccdc167, Hoxb7, Fbp2, Nr6a1, Msto1, Fam91a1, 2810002D19Rik, Fhip2a,
Slf2, Amdhd2, Bnip3l, Hmgn1, Stmn1, Lrrc39, Cul5, Acy1, Smim30, Dennd6a, 2310008N11Rik, Sir2l1, Timm9, Canx, Urod, Gtf2ird2, Nup54, Sco2, Tesk2, Haus6, Eif5a2, Orai3, Ahr, Mccc2, Pes1,
Smad6, Dnpep, 9330111N05Rik, Nol8, Ifi30, Rnasel, Lonp1, Ca13, Hmgcl, Wdr4, Irak4, Plbd2, Tdg-ps2, Eef1g, Stard13, Sema3e, Hps1, Tzmp1, Immt, Pias4, Lap3, Dtnbp1, Inf2, Mief2, Ube2i,
Atp6v1f, Nfkbib, Ttc7, Rpph1, Aloxe3, Dclk1, 2810408I11Rik, Ampd2, Slc12a7, Vps16, Lmbrd1, Vps37b, Eif5a, Tbpl1, Nme6, Nufip1, Lamtor2, Hnrnpdl, Mien1, Hoxc11, Atg3, Bmp2k, Stk10, Tmed10, Gpr146,
Gm5643, Srxn1, Tbc1d5, Phf20, Pcyox1l, Mul1, Bptf, Gnptg, Dclre1c, Cpeb2, Khsrp, Rab22a, Gna13, Hnrnph3, Mrpl36, Sec62, Dnase2a, Snora17, Usp27x, Igf2r, Coa7, Pprc1, 0610040F04Rik, Ift88, Mttp,
Tanc2, Napepld, Arhgap1, 4930528A17Rik, Agtrap, Set, Slc5a6, Hspa9, Rpusd4, Mrm1, 4930465K10Rik, Selenos, Mapk12, Mir3100, Ubxn6, Smcr8, F420014N23Rik, Ubr5, Dazap2, Mcm3, Faf1, Ogfod2, Lamtor5, Tcerg1, Ndufa7,
Trmt6, Lmnb1, Got2, Clk2, AA465934, Ehmt2, Gns, 2610005L07Rik, Mbd6, Eef2k, Sgta, Zfp938, Flvcr2, Fig4, Prcp, Pigp, Slc33a2, Gm3230, Smc3, Nop56, Cytip, Polg, Mcm8, 4921536K21Rik, Mfhas1,
Bcl7c, Ccdc22, H2bc12, Rufy3, Ddt, Hsd17b7, Atic, Zbtb26, Rheb, Gprasp3, 4930404I05Rik, Repin1, Tmem126b, Ildr2, Mtss2, Ubfd1, Dusp7, Qdpr, Diaph2, Irak1bp1, Arap1, Ddx3x, Tsc1, Otud3, 1810062G17Rik,
Znfx1, Tbc1d13, Scand1, Smyd4, Zfp462, Ube2d-ps, Tsacc, Thoc6, Atf6b, Elovl5, Oxnad1, Rad51ap1, Utp20, Tmem134, Stmp1, Klf16, Pim3, Chrna1, Chaf1b, Fam171b, Lama5, Dcaf13, Mapkapk3, Zbtb11os1, Zfp871,
Slc6a15, Dtymk, Rcc1, Gramd4, Hmox1, Helq, Trim55, Nup214, AI316807, Hoga1, Snord43, Runx1, Slc16a1, Derl1, Ilf3, Lin52, Arhgap35, Ttc21b, Atp7a, Fancf, Gtpbp10, Tmed2, Carmn, Prxl2b, Gnpda1,
Adck5, St3gal5, Phc2, Platr22, Coro1b, Sub1, Msantd2, Sgip1, Fbxo5, Fmr1os, Stat3, 4833418N02Rik, Nras, Plat, Armc1, Socs2, Glyr1, Acsf2, Atosb, Mlxip, Btf3l4, Fam180a, Tigd2, Josd1, Eif3f,
Aurka, Dok4, C1qbp, Stx4a, Kdm6a, Slc7a5, Dyrk1a, Rhobtb1, Tlcd3a, Seh1l, Afg2a, Mapk3, Ipo13, Ralb, Anxa5, Ppp3r1, Carf, Pla2g4a, Ankrd16, U2surp, Slc33a1, Clmb, Mir762, Hdac5, Tmem256,
B930059L03Rik, Pop1, Pikfyve, Tspyl1, Pnisr, Cc2d1b, Tprkb, Arrb2, Neu1, Cep63, Qtrt1, Zyx, Osgep, Zfp526, Odad3, Gcsh, Usp15, Phb1, B3gnt9, Emsy, Zfp207, Tbc1d25, Ints6, Mast2, Zfp623,
Etfdh, Fam50a, Ppcs, Qki, Ttc32, Cbx5, Mcts2, Ppp4r1l-ps, Skap2, Otos, Klhl22, Tmem131, Znrf2, Psmb3, Pcbp1, Ddx55, Ccnh, Sf3b5, Chm, Tug1, Rnasek, Wars2, Vps11, Gfus, Pbdc1,
4930579G24Rik, Ciao1, Ctdp1, Fam117a, Pdcd6ip, Ppm1l, Hbq1a, Hsp90b1, Mrrf, Stk4, Rmnd1, Cuta, Grn, Slc30a7, Dnaaf1, Scaf1, Atraid, Retreg2, Sox8, Sec24c, Zbtb25, Rev1, Ptprs, Fmr1, Nucleolin,
Spring1, Cacul1, Rsu1, Tlr4, 2700049A03Rik, Vdac2, Scyl1, Tceal8, Sgsh, Micos13, Nol6, Trip10, Uba1, Trp53, Lss, Irs2, Diaph1, Snn, Atp6v1a, Smpd3, Uqcrq, Golim4, Tmem185b, Pkn1, Trub2,
Tti2, Adh1, Fam174c, Uqcc5, Insig1, Gabarapl2, Ubxn1, Dolk, Cdca2, Rab5b, Slc25a36, Clpp, Ier5, Dnajb11, Pmm2, Khdrbs1, Exoc1, Zdhhc16, Poglut1, 2310022A10Rik, Vgf, Neurl1a, Ttc13, Pmf1, Rbbp6,
Tbc1d24, Rbm4b, Akap11, Cnr1, Scap, 2210016L21Rik, Dcaf7, 1110002L01Rik, Stub1, Gm16853, Slc26a2, Atp6v1d, Wwp2, Pea15a, Psma7, Cnppd1, Dusp4, Mir199a-1, Ddx39a, Pip5k1c, Etf1, Depdc1b, Eif4e, Garem2, Plin2,
Glmp, Degs1, Ttc21a, Spg21, Git2, Adh5, Ddx5, Cwf19l2, Sumf1, Zfp729a, Mapre1, Septin7, Fkbp5, 6430548M08Rik, Srpk2, Fbxo7, Odf2, Mpv17, Ptbp1, Atp6v1g1, Coq8a, Taf12, Adar, Zcchc7, Nrdc,
Zfp59, Ddx39b, Supt3, Tmc6, Rpl8, Mms19, Ap1g1, Septin2, Ackr3, Asxl2, 4931406H21Rik, Ephx1, Pdcd2, Txn2, Hdlbp, Atosa, Srrm3, Derl2, Eef2, Ccm2, Rubcn, Bccip, Tdg, Lsm4, Aatf,
Rnf19b, Adam10, Cebpa, Hsph1, Adnp2, Ogfod3, Mxd4, Patl1, Arl2, Stc2, Pxt1, Pla2g5, Jph1, Prpf3, Arf2, Pno1, Acyp1, Lima1, Bag2, Scaper, Fcgrt, Ostm1, Alyref2, Alad, Mgat1,
Mir707, Ccdc43, Atp6v0c-ps2, Dpm2, Ebna1bp2, Cstb, Galk1, Aldh6a1, 1700012D01Rik, Arv1, Sestd1, Prorsd1, Irf9, Usp5, Hs2st1, Eme1, Slc38a7, Tmem238, Il3ra, Swsap1, Supv3l1, Extl2, Socs5, Cahm, Btbd7,
Prkcsh, Wee1, Supt16, Calr, Zfp365, Togaram1, Swi5, Entpd4, Aip, Ogdhl, Selenof, Rpl19, Stk11ip, Map1lc3b, Mbtd1, Atxn2, Kif11, Aff4, Rab3il1, Mrps18c, Pex39, Ahcyl2, Smad7, Mepce, Pgm2,
Synj1, Poglut3, Man2c1, Golga2, B230119M05Rik, Ccnk, Mir1931, Wdr19, Tmeff2, Hspbap1, Ears2, Slc30a3, Arhgap12, Psme3, Siral2, Pdk2, Mnt, Clta, Fbxl5, Ppp2r5c, Pnpla7, Cdip1, Atxn3, Zfp318, Slc49a4,
Gid4, Rnf227, Nup93, Dcun1d1, Rdh11, Mettl27, Aimp2, Scamp3, Ube2q1, St3gal1, Shmt1, Rex1bd, Luc7l3, Tyms, Zbtb24, 4931440J10Rik, 1110019D14Rik, Snx18, Eif4h, Dusp1, Tasp1, Zbed6, Tsr3, Coro7, Slc30a5,
Top1, Ptpdc1, Tex2, Plaur, Pitx3, Zranb2, Tlr6, Pank3, Drg2, Dnaaf19, Anln, Cfap97d2, Naa40, Angpt1, Rabep1, Steep1, Anapc13, Tmem258, Wdr43, Kat6a, Mcrip1, Ext2, Ccnt1, Esr2, Nagpa,
Sugt1, Nup188, Mir1956, Arfgef2, Zfp994, Rab21, BC027231, Akt1s1, Nuak2, Slc12a6, Slc10a6, BC048644, Atp6v1e1, Ndufaf6, Armcx6, Hoxa4, Uckl1, Cln3, A930007I19Rik, Retreg1, Uqcc6, Ube2f, Tmco4, Pepd, Snx2,
Vps8, Btbd8, Zfp317, 0610009L18Rik, Kidins220, Ccn4, Zc3h11a, Arl8a, Wdr7, Spns1, Gmfb, Nr3c2, Aldh2, Cbarp, Herpud2, Rbm19, Atp5mg, Fam76a, Clp1, Mcm2, Fkbp11, Galns, Asb18, Imp4, Ccdc126,
Depdc1a, Tmem43, Washc4, Krr1, Cdk5rap3, Snrnp35, Commd4, Gstm1, Atp5pd, Tatdn2, Ptpn23, Rbm3os, Tcn2, Mc1r, Aldh1l2, Nol4, Psma4, Polr1g, Hps3, Wsb1, Chpf2, Gm10432, Cep95, Ttk, Spryd4,
Arpc5, Lhfpl7, Cct3, Gtf2ird1, Banp, Gpatch3, Ttc17, Eif1, Hexd, Gm20324, Fasn, Ten1, G6pc3, Espl1, Mtch2, Bloc1s3, Zfp513, Npcd, Rad9a, Tbcel, Sirt6, Adhfe1, Chsy1, Alkbh5, Neurl2,
Dnajc16, Idh1, Runx3, Zdhhc1, Tmem147, Reep3, Spp1, Acta2, Hoxc4, Sc5d, Flcn, Vapa, Alkbh7, Kantr, Cfap74, Tex10, Eldr, Kat14, Rfesd, Atg10, Rad50, Rtf2, Mrpl23, Vma22, Nmnat3,
Foxj3, Ggnbp1, Pola2, Prmt3, Dhrs7b, Lamtor4, B230217O12Rik, Prkag2, Tada1, Lipe, Osbp, Gpd1l, Poldip2, Blm, Vps50, Abca8b, Mtch1, Psap, Cstf1, Lipt2, 9330020H09Rik, Nceh1, Gtf3c6, Tnrc6c, Get3, Tsr1, Gcat,
Ciz1, Kpnb1, B9d1, Rnh1, Cflar, Mir22, 1110059E24Rik, Ccnyl1, Ctif, Brca1, Dhx33, Gem, Klhl28, Orc6, Dusp18, Vps26c, Pla2g6, Ccdc86, Zfp146, Uros, Osbpl8, Ipo4, Cavin4, Larp1, Shfl,
Arhgap23, Usp16, Slc37a3, Setd3, Mir320, C030006K11Rik, Cobll1, Brf2, Zbtb8os, Maff, Klf3, Tsc22d4, Slc39a11, E130317F20Rik, Gadd45b, Trappc2l, Cdk4, Pex10, Washc5, Armcx2, Bdh2, Agt, Vps35l, Mccc1, Ubn1,
Rpusd2, Brat1, F930015N05Rik, Cyp27a1, Pycr3, Chac1, Sec11c, Trmo, Rrp9, Sord, Wipf2, Hcfc1r1, Rbm15b, Vps37c, Tbc1d17, Atf4, Mbd1, Pcm1, Dnajc13, Ttc39a, Atp6v0d1, Ccdc9, Exosc5, Cep57, Slc66a1, H2bc26,
Actg1, Galt, Pnpo, Lnpk, Mccc1os, Prelid1, Gm6793, Xrra1, Zbtb40, Hoxc5, Rab10os, Rbm3, Gzmk, Nop2, Ltap1, Ark2n, Rpl11, Atp2b1, Mrpl45, Mlx, Cuedc2, Trim16, Rcbtb1, D030028A08Rik, Dbp,
Wdsub1, H2az1, Kctd9, Rnaseh2b, Rab11fip4os2, Rragc, Clcn6, Eif3a, Lactb2, Qsox2, Gaa, Atp8b3, Tmem169, Rnls, Prkar2b, Tnpo2, T2, Fuca2, Zfp68, Scarb2, Rcan1, Rab34, Zfp747, Lrpprc, Elovl4,
Pet117, Cgn, Gdi2, Csf1, Hnrnpa3, Stamos, Sephs2, Tbccd1, Rreb1, Egr2, Zswim8, Fbxl3, Rbm18, Jtb, Swap70, Nagk, Tbc1d15, Polr3a, Kcnn4, Rapsn, St13, Ptgs2os, Mgrn1, Gnai2, Hsf2,
Ywhab, Spred3, Dmac2, Mtx3, Ptgs2, Commd9, Gtf2f1, Gdpgp1, Zmynd12, Phc3, Syt13, Tbl2, Slc39a8, Aspscr1, Cers6, Erap1, Ubap2l, Acat1, Psme3ip1, Hsbp1, Hnrnph2, Snhg26, Gm4861, Yap1, Nbn,
Mpnd, Thap6, Cdv3, Ston1, Mknk1, Matr3, Psmb10, Dtx3, Slc35f6, Foxred2, Ptdss1, Rspry1, Pus1, Nat10, Rxylt1, Slc35b3, Pdxk, Gm10052, Lpin3, Hif1a, Usp38, Pkn2, Tm9sf4, Spcs2, Prdx4,
Slc25a46, Dpagt1, Txlng, Pdp1, Gpalpp1, BC048403, Sbno1, Fbl, Ipo7, Lrrc71, Gm7008, Usp39, 9130401M01Rik, Srm, Megf9, Dlx2, Acaa2, Rhebl1, Rlim, Suz12, Atpaf2, 9430038I01Rik, Nat8f1, Dbi, Ccng2,
Fam32a, Cxcl1, Srsf3, Vps33a, Lin54, Dohh, Top1mt, Gnb2, Narf, Foxd1, Dleu2, Lipg, Qtgal, Anxa6, Ciart, 4930413G21Rik, 4930581F22Rik, Zfp946, Synrg, Hagh, Ube4b, Eml4, Kat7, Fbxo48, Gm13363,
Cnot1, Cep120, Mthfd1, Gla, Ints6l, Elk1, Nptn, Rmc1, Ppp1r10, Uvrag, 8430429K09Rik, Gga2, 3110045C21Rik, Zfp408, Zfp947, Atf1, Mir5100, Babam2, Exo5, Pakap, Brd2, Rbm48, Sec24a, Otud1, Tcof1,
Zfp566, Xtbd1, Ralbp1, Dnph1, Dctn4, Gapdh, Lrrc8a, Washc1, Hsdl1, Mospd1, Dlg1, Kdm4b, Tma16, Srd5a3, Igf2bp2, Wdr77, Tmf1, Rarg, Wdr62, D6Ertd527e, Pitrm1, Ap5z1, Atf2, Nrbf2, Tmem86a,
Osbpl1a, Pabpc1, Ss18l1, Gcc2, Zfp747l1, Rai14, Ybx1, Sdf4, Ddx11, Rnf185, Nfx1, Gpsm2, Nop10, Gtf2a1, U2af1l4, Idua, Fam107b, C130036L24Rik, Klhl30, Arf6, Egln2, BC024978, Snrpa, Cenpc1, Prrc2c,
Mir1893, Ferry3, Psmd9, Crebrf, Rhno1, Pard6a, Slc25a19, Foxm1, Mybbp1a, Polr3d, Tnfrsf21, Hbq1b, Bbs7, Ly96, Irgc, Mterf3, Trappc8, Dcph1, Eif4g1, Zfp788, Rpl18, Gnpat, Srp68, 1700105P06Rik, Coq4,
Gba1, Pip4p1, Kif20b, Snord99, Angptl2, Vps18, Rpain, Ddit3, Pimreg, Actn1, Ncbp3, Dazap1, Myl12a, Hapstr1, Ctns, Spout1, Cfap57, Orc4, Lfng, Zbtb21, Pms2, Zfyve26, Nfatc3, Taf8, Crat,
Fubp3, Arl1, Nudt9, Gm16677, Faxc, Nanp, Slc35e3, Tmem126a, Nolc1, Cnbd2, Mapre2, Zfp507, Acap2, Slc60a2-ps2, Ric1, Acd, Gbx2, Scarna17, Sphk1, Cerox1, Atp13a3, Tmem11, Slc35b4, Cdc25a, Prr9,
Tars1, E130304I02Rik, Apex1, Esyt1, Fnip2, Anapc15, Fsaf1, Ndufv1, Tef, Slc35b1, Snord104, Rab3gap2, Pi4ka, Zfp677, Dpp7, Prkg1, Rpl27a, Bckdha, Scly, Nr1d1, Exosc1, Lrrc58, Kat5, Sec23ip, Tmem150a,
Fzd7, Gramd2b, Rida, Armcx1, Foxp4, Bbs9, Tceal1, Twnk, Drc3, Pbxip1, Rpl23, Capn10, Mitf, Trim68, Arl5b, Fras1, Blnk, Phf20l1, C87436, Hmgn2, Snrpb, Yaf2, Nckipsd, Tmem97, Rab20,
Ptp4a1, AI846148, Gusb, Dnaaf10, Vma21, Acot6, Lig3, Gm5113, Txndc5, Usp31, E2f1, Mterf2, Gpx1, Spryd7, Mir1983, AI462493, Bahcc1, Kdm3b, Vma12, Hspa12a, Taf6l, Mff, Fbxo10, Wipi1, Parp2,
Lmln, Pelp1, Saysd1, Peak1, Rfc1, Cltc, Rab31, Ccdc61, Fam20c, Orai2, Rab24, St6galnac3, Gtf2h5, Abhd10, Bloc1s1, Shpk, Atp5f1a, Mbd5, Stac3, Il6ra, Spaca9, Cops7a, Chek1, Suco, Ak8,
Atp5pb, 2900005J15Rik, Nubpl, Hps5, Zfp512, Zfp933, AY074887, Cnot4, Abhd17b, Slc20a2, Lrig2, Xpnpep3, Rab5a, Lpin2, Cry1, Prmt2ip, Gpr137c, Rara, Rps6ka2, Rbm15, Nr1d2, Gm10516, Ctnna3, Ldha, Stt3a,
C1qtnf2, Trim37, Dgat2, Foxk2, Impdh2, Glb1, Plcxd2, Rrn3, Cyp2j6, Pop7, Cisd2, Vps35, Dsn1, Hoxa3, Sirt1, Fen1, Tnfaip3, Myo9a, Gyg1, Tle3, Srsf2, Akap10, Tmem38b, Taf4b, Gm17801,
Utp23, H2-DMa, Hoxc13, Pla1a, Ap4m1, Ccar1, En1, Krtcap2, Herc1, Gins4, Khk, 4931408D14Rik, Zxdc, Rsrc1, Ap3m1, Smad2, Slc35e4, Ptpn14, Cd63, Intu, Dph3, Kdsr, Serf2, Adamtsl4, Rplp1,
Rpl3, Lgals9, Zhx2, Cep162, Lipn, H2ac25, Uap1l1, Hnrnpm, 1600020E01Rik, Pltp, Thumpd2, Morc2a, U2af2, Hmg20a, Dhx29, Gm10494, Mir1938, Gm16894, D8Ertd738e, Thrap3, Metap1, Metap1d, Tnpo1, Acox1, Ifrd2,
Pcx, Aars1, Aqp5, Fam13b, Adck1, Get4, Arl8b, Nab2, Rabgap1, Bcas2, Ythdf1, Pycr2, Map2k2, Parp3, Magt1, Gatb, Senp8, Rps11, Hoxc10, Cnpy2, Cnnm2, Avpi1, Kank2, Sde2, Ercc6l,
Zzz3, Fbxo25, Fbxo33, Micu1, Ube2b, Mical2, Tmem127, A430005L14Rik, Comtd1, Cyth3, Coprs, Vdac1, Mir484, Ppm1a, Oser1, Cipc, Dact3, C1qtnf6, Armcx4, Prelid3a, Eif4a1, Trpm7, Gorasp1, Eif1b, Jmy,
Spaca7, Ptpa, Mdn1, Dnajb9, Avl9, Cwc25, Clcn7, Camkk1, Coq10b, Zfyve1, Pde4a, Btbd19, Rpl34-ps1, Zfp809, M6pr, Pced1a, Arfrp1, Rnf40, Olr1, Aco2, Eif2b5, Plpbp, Rrp7a, 1700113A16Rik, Thumpd3,
Dcaf11, Hoxc12, Ssc5d, Ppp1r8, Tagln2, Enoph1, Irgm1, Lonrf3, Rufy1, Bcas3, Sumo3, Tmem101, Tmem9, Cd164, Per1, Mir22hg, Lats2, Eftud2, Gm14379, Pip4k2c, Tomm6, Snap29, Ip6k1, Dhx35, Fbxw4,
Rab11fip1, Lamp1, 2310010J17Rik, Hnrnpk, Mex3d, Pla2g2e, Pex1, Pak1ip1, Ppfia4, Nnt, Pias2, Dnajc8, Uso1, Pdcd2l, Pcgf2, Cib1, Cbx6, Hhipl1, Ubap2, Gnl3l, Fdx2, Atp6v0b, Nbr1, Zfp738, 1700084E18Rik,
Ap1s2, Aldh3a2, Usp9x, Tom1l2, Prr5, Ubtd1, Klhl24, Zfr2, Cmip, Gm2093, Zfp764, Pla2g12a, Plscr1, Cep164, Mt1, Marf1, Med28, Dctn2, Marchf8, Snx32, Max, Prkg2, Chaf1a, Mtrex, Lamtor1,
Slc10a3, Mrpl43, Zfp62, Brd4, Rragb, Sphk2, Pecr, Top3a, Zfp455, Mtfr1l, Camk1, P2rx4, Trmt1, Tmem47, Neat1, Tmem144, Prss32, Cap1, Vps41, Tmprss9, Hacl2, Dxz4, Rpl30, Srfbp1, Slc17a5,
Urb1, Coq7, BC022687, Zc3h3, Trip6, Slc35h1, Sirt2, Ftl1, Rpl34, Scfd2, Ap2m1, BC068281, Cyp20a1, Wdr89, Atp6v1c1, Slc38a2, Trim46, Mir3109, Adissp, Abcb6, Mettl2, Commd10, Tfap4, Nudcd3, Eif4b,
Gm4925, Msmo1, Ldah, Nol11, Ranbp2, Mrps18a, Lrrn4cl, Gigyf2, Commd8, Parp1, Gse1, Mrgpre, Zfas1, Paics, Rbbp4, Enox2, Snx16, Septin11, Sec61a2, Gabarap, Cdkn2c, Usp28, Hoxa11, Polr2h, 1500015A07Rik,
Gpr39, 3110009E18Rik, Slc25a32, Mfsd1, Tceal9, Vac14, Sgms1os1, Zfp655, Map2k3os, Slc26a11, Ace, Atp6v0c, Ammecr1l, Atf7ip, Mrpl2, Ybx2, Mtdh, Znrf3, Ccdc91, Ttc3, Nup50, Vcp, Rps28, Cdk20, Ppcdc,
Abcf1, Slc25a14, Natd1, Akr1b1, Slc35a5, Utp18, Ubqln4, Osbpl2, S100a6, Tmppe, Prune2, Urgcp, Cluh, Atp5mc1, Smdt1, Tom1, Zfr, Ankrd12, Ndel1, Slc43a1, Adk, Klhl20, Tmub1, Mecr, Hoxa1,
Xrn2, Skp2, Dph1, Pdp2, Tmem132a, Zswim4, Garem1, Mthfr, Hoxa11os, Atg14, Vps26a, Stx6, Pgrmc2, Polr2g, Cand1, Bsg, Epg5, 4930467K11Rik, Timm44, Eif3b, Bdh1, Ttc33, Picalm, Mt2, Coq8b,
Alg8, Laptm4b, Ctsb, Pbld2, Clns1a, Ecsit, Gtpbp2, Esrra, Krtap4-25, Rexo2, Ddias, Adnp, Selenow, Snord42b, Lztfl1, Dip2b, Tmem106b, Hmga2, Gm14137, Specc1, Pld3, Pard6b, Prpf39, Nsun6, Slc16a13,
Copz1, Abhd11, Pcna, Nit1, Gm6644, Rnf146, Mfsd11, Pdxdc1, Kdm3a, Tmem186, Zfp995, Sppl3, Tmem33, Ilk, Zc2hc1c, Epb41, Gm16062, Eif2s1, Mink1, Zbtb5, Tomm20, Rpp38, Manf, Pus7l, Napa,
Lmtk2, Lzts2, Cnpy3, Tomt, Mrpl27, Ywhag, Chlsn, Ino80, Vnn1, Washc2, Gata4, Gm15787, Ifi27, Kansl1, Junb, Ssbp4, Chic1, Slc38a1, Gm12191, Wdr12, Rpa1, Zbtb1, Mcph1, Serac1, Hook2,
Sgo1, Ptges2, Kctd2, Fbxl2, Ctsd, Relb, Zbtb10, Trappc6a, Fadd, Txndc9, Gm15997, Dhx9, Ran, Dvl2, Lrrc8d, Wdr59, Asb2, Sash1, Fblim1, Lrig3, Lin28b, Cox5a, 5730420D15Rik, Uspl1, Pierce1,
Fahd1, Ap3d1, H3c3, Mirt1, Camk2d, Ubald1, Naglu, Kif5b, Hnrnpa1, Rmi1, Kansl1l, Fkbp9, Sdad1, Gm19434, Rdh5, Hexa, Xpot, Cenpp, Zfp563, A830052D11Rik, Zfp202, Dynlt2b, Irs1, Ppt1, Timm8a1,
Rpl23a, Gtf2h1, Dhps, Lrfn4, Cfap20, Slc36a1, Sipa1l3, Armcx3, Gm19619, Slc25a44, Trp53inp1, Poglut2, Snora3, Ppat, Commd3, Nampt, Rps6ka5, Zfp820, Gk, Tmem19, Map2k1, Wls, Chkb, Ccdc150, Snx8,
Slc68a1, Tbk1, Bcl6, Ifrd1, Cnksr3, Dusp3, Cdk7, Med4, Lgmn, Cfdp1, Eif4enif1, Tsr2, Ppp1r14b, Parl, Rrs1, Mir1941, Klhl17, Alg1, Txndc16, Rnf181, Rc3h2, Tcp11l2, Hdgf, Laptm4a, Tle6,
Ankhd1, Trim25, Wdr81, Atp6v0e, Mob1b, AI413582, BC090627, 1700003F12Rik, 4930556M19Rik, Tubb5, Parp11, Wbp2, Ubxn4, Usp36, Tmem192, Chchd3, Golga3, Snrnp25, Sik3, Krt80, Slc31a2, Sae1, AW549877, Unk, Snhg15,
St3gal4, Ccdc142, Hcfc2, Grpel2, Stam, Tpst2, Gm15408, Slc20a1, Bax, Usp32, Atg5, Chchd4, Ppa1, Riok2, 1110038B12Rik, Snora21, Prss23, Paxip1, Wdfy1, Naa50, Klf10, Depdc7, Pgd, Tomm6os, Bst2,
Zgpat, Eaf2, Dym, Sdc4, Fam168b, Mcoln1, Pfdn2, Stt3b, Igbp1, Armc9, Nme1, Surf2, Rpl13a, Chek2, Eps15l1, Znrd2, Chka, Mrps18b, Dynlt4, Eif5b, Dcxr
